Organism: Drosophila melanogaster
Source: Alliance of Genome Resources curated wild-type expression (part 2 of 2)

Genes expressed here, continued:
- mRpL2: (embryonic stage 8, RNA in situ); (embryonic stage 7, RNA in situ)
- Sf3b2: (embryonic stage 8, RNA in situ); (embryonic stage 7, RNA in situ)
- RabGGTb: (embryonic stage 7, RNA in situ); (embryonic stage 8, RNA in situ)
- Ilp4: (embryonic stage 8, RNA in situ); (embryonic stage 7, RNA in situ); 3 more
- ps: (embryonic stage 8, RNA in situ); (embryonic stage 7, RNA in situ)
- edl: (embryonic stage 5, RNA in situ); (embryonic stage 7, RNA in situ); 3 more
- kni: (embryonic stage 5, RNA in situ); (embryonic stage 4, RNA in situ); 3 more
- COX5B: (embryonic stage 7, RNA in situ); (embryonic stage 8, RNA in situ)
- Tim9a (Tim9a): (embryonic stage 7, RNA in situ); (embryonic stage 8, RNA in situ)
- EndoG: (embryonic stage 7, RNA in situ); (embryonic stage 8, RNA in situ)
- CG8788: (embryonic stage 8, RNA in situ); (embryonic stage 4, RNA in situ); 3 more
- CG8388: (embryonic stage 8, RNA in situ); (embryonic stage 6, RNA in situ); 3 more
- CG7271: (embryonic stage 8, RNA in situ); (embryonic stage 7, RNA in situ)
- Flacc: (embryonic stage 8, RNA in situ); (embryonic stage 7, RNA in situ)
- CG32982: (embryonic stage 6, RNA in situ); (embryonic stage 8, RNA in situ); 3 more
- Rpn8 (Regulatory particle non-ATPase 8): (embryonic stage 7, RNA in situ); (embryonic stage 8, RNA in situ)
- sau: (embryonic stage 7, RNA in situ); (embryonic stage 8, RNA in situ)
- Cip4: (embryonic stage 7, RNA in situ); (embryonic stage 8, RNA in situ)
- Nasp (Nuclear autoantigenic sperm protein): (embryonic stage 8, RNA in situ); (embryonic stage 7, RNA in situ)
- lab: (embryonic stage 8, RNA in situ); (embryonic stage 7, RNA in situ)
- CG11417: (embryonic stage 8, RNA in situ); (embryonic stage 7, RNA in situ)
- CG3732: (embryonic stage 8, RNA in situ); (embryonic stage 7, RNA in situ)
- exd: (embryonic stage 8, RNA in situ); (embryonic stage 7, RNA in situ)
- mor: (embryonic stage 7, RNA in situ); (embryonic stage 8, RNA in situ)
- ND-42: (embryonic stage 8, RNA in situ); (embryonic stage 7, RNA in situ)
- CG3847: (embryonic stage 8, RNA in situ); (embryonic stage 7, RNA in situ)
- mEFG1: (embryonic stage 8, RNA in situ); (embryonic stage 7, RNA in situ)
- mAcon1: (embryonic stage 8, RNA in situ); (embryonic stage 7, RNA in situ)
- ZAP3: (embryonic stage 8, RNA in situ); (embryonic stage 7, RNA in situ)
- ThrRS: (embryonic stage 8, RNA in situ); (embryonic stage 7, RNA in situ)
- Glut4EF: (embryonic stage 4, RNA in situ); (embryonic stage 8, RNA in situ); 3 more
- Grp170: (embryonic stage 7, RNA in situ); (embryonic stage 8, RNA in situ)
- ND-SGDH: (embryonic stage 7, RNA in situ); (embryonic stage 8, RNA in situ)
- Glys (Glycogen synthase): (embryonic stage 7, RNA in situ); (embryonic stage 8, RNA in situ)
- exex: (embryonic stage 8, RNA in situ); (embryonic stage 7, RNA in situ)
- CG31937 (uncharacterized protein): (embryonic stage 7, RNA in situ); (embryonic stage 8, RNA in situ)
- HBS1 (HBS1): (embryonic stage 7, RNA in situ); (embryonic stage 8, RNA in situ)
- cl: (embryonic stage 8, RNA in situ); (embryonic stage 7, RNA in situ)
- Sry-beta: (embryonic stage 4, RNA in situ); (embryonic stage 7, RNA in situ); 3 more
- CG4133: (embryonic stage 6, RNA in situ); (embryonic stage 7, RNA in situ); 3 more
- pdgy: (embryonic stage 8, RNA in situ); (embryonic stage 7, RNA in situ)
- U3-55K: (embryonic stage 7, RNA in situ); (embryonic stage 8, RNA in situ)
- crol: (embryonic stage 7, RNA in situ); (embryonic stage 8, RNA in situ)
- CG12926 (uncharacterized protein): (embryonic stage 10, RNA in situ); (embryonic stage 9, RNA in situ)
- Adgf-A (Adenosine deaminase-related growth factor A): (embryonic stage 5, RNA in situ); (embryonic stage 7, RNA in situ); 3 more
- eIF3e: (embryonic stage 7, RNA in situ); (embryonic stage 8, RNA in situ)
- CG8289: (embryonic stage 7, RNA in situ); (embryonic stage 6, RNA in situ); 3 more
- Pef: (embryonic stage 8, RNA in situ); (embryonic stage 7, RNA in situ)
- CG4627: (embryonic stage 8, RNA in situ); (embryonic stage 7, RNA in situ)
- CG13667: (embryonic stage 7, RNA in situ); (embryonic stage 8, RNA in situ)
- Arl6IP1: (embryonic stage 7, RNA in situ); (embryonic stage 8, RNA in situ)
- CtsF: (embryonic stage 8, RNA in situ); (embryonic stage 7, RNA in situ)
- Prosbeta3: (embryonic stage 8, RNA in situ); (embryonic stage 7, RNA in situ)
- zip: (embryonic stage 7, RNA in situ); (embryonic stage 8, RNA in situ)
- Cth: (embryonic stage 8, RNA in situ); (embryonic stage 7, RNA in situ)
- CG42724: (embryonic stage 7, RNA in situ); (embryonic stage 8, RNA in situ)
- Elp3: (embryonic stage 7, RNA in situ); (embryonic stage 8, RNA in situ)
- zfh2: (embryonic stage 8, RNA in situ); (embryonic stage 5, RNA in situ); 3 more
- Serinc: (embryonic stage 7, RNA in situ); (embryonic stage 8, RNA in situ)
- Cad74A: (embryonic stage 4, RNA in situ); (embryonic stage 6, RNA in situ); 1 more
- CG7044 (uncharacterized protein): (embryonic stage 7, RNA in situ); (embryonic stage 8, RNA in situ)
- CG10341: (embryonic stage 8, RNA in situ); (embryonic stage 7, RNA in situ)
- TFAM: (embryonic stage 7, RNA in situ); (embryonic stage 8, RNA in situ)
- ry: (embryonic stage 8, RNA in situ); (embryonic stage 6, RNA in situ) PMID:2612903; 1 more
- CG10365: (embryonic stage 4, RNA in situ); (embryonic stage 5, RNA in situ); 3 more
- CG4951: (embryonic stage 8, RNA in situ); (embryonic stage 7, RNA in situ)
- Sam-S: (embryonic stage 8, RNA in situ); (embryonic stage 7, RNA in situ)
- CG12909: (embryonic stage 7, RNA in situ); (embryonic stage 8, RNA in situ)
- CG31365: (embryonic stage 7, RNA in situ); (embryonic stage 8, RNA in situ)
- RnpS1: (embryonic stage 8, RNA in situ); (embryonic stage 7, RNA in situ)
- Cul3: (embryonic stage 7, RNA in situ); (embryonic stage 8, RNA in situ)
- wg: (embryonic stage 8, RNA in situ); (embryonic stage 7, RNA in situ)
- Brd7-9: (embryonic stage 8, RNA in situ); (embryonic stage 7, RNA in situ)
- ATP6AP2: (embryonic stage 8, RNA in situ); (embryonic stage 7, RNA in situ)
- mask (multiple ankyrin repeats single KH domain): (embryonic stage 8, RNA in situ); (embryonic stage 7, RNA in situ)
- yin: (embryonic stage 6, RNA in situ); (embryonic stage 5, RNA in situ); 1 more
- CG4364: (embryonic stage 7, RNA in situ); (embryonic stage 8, RNA in situ)
- cyp33 (cyclophilin-33): (embryonic stage 8, RNA in situ); (embryonic stage 7, RNA in situ)
- CG7215: (embryonic stage 8, RNA in situ); (embryonic stage 7, RNA in situ)
- Wdr33 (WD repeat domain 33): (embryonic stage 8, RNA in situ); (embryonic stage 7, RNA in situ)
- MFS14: (embryonic stage 4, RNA in situ); (embryonic stage 5, RNA in situ); 3 more
- how: (embryonic stage 4, RNA in situ); (embryonic stage 5, RNA in situ); 1 more
- CG8468: (embryonic stage 7, RNA in situ); (embryonic stage 8, RNA in situ)
- ATPsyngamma: (embryonic stage 8, RNA in situ); (embryonic stage 7, RNA in situ)
- eIF3j: (embryonic stage 8, RNA in situ); (embryonic stage 7, RNA in situ)
- twr: (embryonic stage 8, RNA in situ); (embryonic stage 7, RNA in situ)
- RFeSP: (embryonic stage 8, RNA in situ); (embryonic stage 7, RNA in situ)
- Ibf2: (embryonic stage 7, RNA in situ); (embryonic stage 8, RNA in situ)
- Nplp2: (embryonic stage 8, RNA in situ); (embryonic stage 7, RNA in situ)
- srp: (embryonic stage 8, RNA in situ); (embryonic stage 4, RNA in situ); 3 more
- step: (embryonic stage 7, RNA in situ); (embryonic stage 4, RNA in situ); 3 more
- CG33099: (embryonic stage 5, RNA in situ); (embryonic stage 8, RNA in situ); 3 more
- ppl: (embryonic stage 8, RNA in situ); (embryonic stage 7, RNA in situ)
- Muted: (embryonic stage 8, RNA in situ); (embryonic stage 7, RNA in situ)
- l(2)34Fd: (embryonic stage 8, RNA in situ); (embryonic stage 7, RNA in situ)
- CG12576: (embryonic stage 8, RNA in situ); (embryonic stage 7, RNA in situ)
- EloB: (embryonic stage 7, RNA in situ); (embryonic stage 8, RNA in situ)
- Oscillin: (embryonic stage 7, RNA in situ); (embryonic stage 8, RNA in situ)
- CCT6: (embryonic stage 7, RNA in situ); (embryonic stage 8, RNA in situ)
- wal: (embryonic stage 7, RNA in situ); (embryonic stage 5, RNA in situ); 3 more
- flfl: (embryonic stage 8, RNA in situ); (embryonic stage 7, RNA in situ)
- Aatf (Apoptosis antagonizing transcription factor): (embryonic stage 8, RNA in situ); (embryonic stage 7, RNA in situ); 3 more
- Cyp12d1-p: (embryonic stage 8, RNA in situ); (embryonic stage 7, RNA in situ)
- CG4338: (embryonic stage 7, RNA in situ); (embryonic stage 8, RNA in situ)
- CG4036: (embryonic stage 8, RNA in situ); (embryonic stage 7, RNA in situ)
- CG6345: (embryonic stage 8, RNA in situ); (embryonic stage 7, RNA in situ)
- Mkk4: (embryonic stage 7, RNA in situ); (embryonic stage 8, RNA in situ)
- Eip63E: (embryonic stage 8, RNA in situ); (embryonic stage 7, RNA in situ)
- Rpn9: (embryonic stage 8, RNA in situ); (embryonic stage 7, RNA in situ)
- Neb-cGP: (embryonic stage 8, RNA in situ); (embryonic stage 7, RNA in situ)
- Mcm2: (embryonic stage 7, RNA in situ); (embryonic stage 8, RNA in situ)
- CG10939: (embryonic stage 7, RNA in situ); (embryonic stage 8, RNA in situ)
- Cyp310a1: (embryonic stage 5, RNA in situ); (embryonic stage 7, RNA in situ); 3 more
- Gcn5: (embryonic stage 8, RNA in situ); (embryonic stage 7, RNA in situ)
- Prosbeta6: (embryonic stage 8, RNA in situ); (embryonic stage 7, RNA in situ)
- vig: (embryonic stage 8, RNA in situ); (embryonic stage 7, RNA in situ)
- CG5033: (embryonic stage 8, RNA in situ); (embryonic stage 7, RNA in situ)
- nclb: (embryonic stage 7, RNA in situ); (embryonic stage 8, RNA in situ)
- CG2865: (embryonic stage 7, RNA in situ); (embryonic stage 8, RNA in situ)
- CG15098: (embryonic stage 7, RNA in situ); (embryonic stage 8, RNA in situ)
- Hel89B: (embryonic stage 4, RNA in situ); (embryonic stage 8, RNA in situ); 3 more
- CG11123: (embryonic stage 8, RNA in situ); (embryonic stage 7, RNA in situ)
- Dp: (embryonic stage 7, RNA in situ); (embryonic stage 8, RNA in situ)
- CG12608: (embryonic stage 7, RNA in situ); (embryonic stage 8, RNA in situ)
- htk: (embryonic stage 8, RNA in situ); (embryonic stage 7, RNA in situ)
- Hph: (embryonic stage 8, RNA in situ); (embryonic stage 7, RNA in situ)
- mRpL51 (mitochondrial ribosomal protein L51): (embryonic stage 8, RNA in situ); (embryonic stage 7, RNA in situ)
- bin3: (embryonic stage 8, RNA in situ); (embryonic stage 7, RNA in situ)
- CG9123: (embryonic stage 8, RNA in situ); (embryonic stage 7, RNA in situ)
- Ldh: (embryonic stage 6, RNA in situ); (embryonic stage 4, RNA in situ); 1 more
- knrl: (embryonic stage 6, RNA in situ); (embryonic stage 7, RNA in situ); 3 more
- ND-PDSW: (embryonic stage 8, RNA in situ); (embryonic stage 7, RNA in situ)
- smal (smoke alarm): (embryonic stage 8, RNA in situ); (embryonic stage 6, RNA in situ); 3 more
- CG9135: (embryonic stage 7, RNA in situ); (embryonic stage 8, RNA in situ)
- Sec13: (embryonic stage 8, RNA in situ); (embryonic stage 7, RNA in situ)
- twi: (embryonic stage 6, RNA in situ); (embryonic stage 4, RNA in situ); 3 more
- Btk: (embryonic stage 8, RNA in situ); (embryonic stage 7, RNA in situ)
- mRpL39: (embryonic stage 8, RNA in situ); (embryonic stage 7, RNA in situ)
- Poc1: (embryonic stage 7, RNA in situ); (embryonic stage 8, RNA in situ)
- bru2: (embryonic stage 7, RNA in situ); (embryonic stage 8, RNA in situ)
- sbb: (embryonic stage 7, RNA in situ); (embryonic stage 8, RNA in situ)
- PolE4: (embryonic stage 7, RNA in situ); (embryonic stage 8, RNA in situ)
- Nap1: (embryonic stage 8, RNA in situ); (embryonic stage 7, RNA in situ)
- egr: (embryonic stage 5, RNA in situ); (embryonic stage 4, RNA in situ); 1 more
- Mes2: (embryonic stage 5, RNA in situ); (embryonic stage 8, RNA in situ); 3 more
- Rbf: (embryonic stage 8, RNA in situ); (embryonic stage 7, RNA in situ)
- l(3)05822: (embryonic stage 8, RNA in situ); (embryonic stage 7, RNA in situ)
- Septin2: (embryonic stage 7, RNA in situ); (embryonic stage 8, RNA in situ)
- Nadk2: (embryonic stage 8, RNA in situ); (embryonic stage 7, RNA in situ)
- mRpS26: (embryonic stage 7, RNA in situ); (embryonic stage 8, RNA in situ)
- drk: (embryonic stage 8, RNA in situ); (embryonic stage 7, RNA in situ)
- Mdr49: (embryonic stage 7, RNA in situ); (embryonic stage 4, RNA in situ); 3 more
- CG30460: (embryonic stage 8, RNA in situ); (embryonic stage 7, RNA in situ)
- peb: (embryonic stage 7, RNA in situ); (embryonic stage 8, RNA in situ)
- eIF3b: (embryonic stage 8, RNA in situ); (embryonic stage 7, RNA in situ)
- snRNP-U1-C: (embryonic stage 7, RNA in situ); (embryonic stage 8, RNA in situ)
- shep (alan shepard): (embryonic stage 6, RNA in situ); (embryonic stage 4, RNA in situ); 3 more
- CG1542: (embryonic stage 7, RNA in situ); (embryonic stage 8, RNA in situ)
- slmb: (embryonic stage 8, RNA in situ); (embryonic stage 7, RNA in situ)
- p47 (p47): (embryonic stage 7, RNA in situ); (embryonic stage 8, RNA in situ)
- Taf13 (TBP-associated factor 13): (embryonic stage 7, RNA in situ); (embryonic stage 8, RNA in situ)
- Oatp74D: (embryonic stage 7, RNA in situ); (embryonic stage 6, RNA in situ); 3 more
- Idgf4 (Imaginal disc growth factor 4): (embryonic stage 7, RNA in situ); (embryonic stage 8, RNA in situ)
- l(2)k01209: (embryonic stage 7, RNA in situ); (embryonic stage 8, RNA in situ)
- Atu: (embryonic stage 7, RNA in situ); (embryonic stage 8, RNA in situ)
- atos: (embryonic stage 7, RNA in situ); (embryonic stage 8, RNA in situ)
- Septin5: (embryonic stage 8, RNA in situ); (embryonic stage 5, RNA in situ); 3 more
- Pcyt1: (embryonic stage 8, RNA in situ); (embryonic stage 7, RNA in situ)
- Ctr9: (embryonic stage 7, RNA in situ); (embryonic stage 8, RNA in situ)
- CG11583: (embryonic stage 8, RNA in situ); (embryonic stage 7, RNA in situ)
- Rho1: (embryonic stage 8, RNA in situ); (embryonic stage 7, RNA in situ)
- CG3436: (embryonic stage 7, RNA in situ); (embryonic stage 8, RNA in situ)
- slim: (embryonic stage 7, RNA in situ); (embryonic stage 8, RNA in situ)
- CG8366: (embryonic stage 8, RNA in situ); (embryonic stage 7, RNA in situ)
- l(2)k09913: (embryonic stage 8, RNA in situ); (embryonic stage 7, RNA in situ)
- CG5854: (embryonic stage 7, RNA in situ); (embryonic stage 8, RNA in situ)
- CHOp24 (CHOp24): (embryonic stage 8, RNA in situ); (embryonic stage 7, RNA in situ)
- Thor: (embryonic stage 7, RNA in situ); (embryonic stage 8, RNA in situ)
- MICU1: (embryonic stage 7, RNA in situ); (embryonic stage 8, RNA in situ)
- Nsun5: (embryonic stage 7, RNA in situ); (embryonic stage 8, RNA in situ)
- Gmd: (embryonic stage 7, RNA in situ); (embryonic stage 8, RNA in situ)
- Delta (delta): (embryonic stage 7, RNA in situ); (embryonic stage 8, RNA in situ)
- kuk: (embryonic stage 8, RNA in situ); (embryonic stage 7, RNA in situ)
- Sema5c: (embryonic stage 8, RNA in situ); (embryonic stage 7, RNA in situ)
- Ns3: (embryonic stage 8, RNA in situ); (embryonic stage 7, RNA in situ)
- phr6-4 ((6-4)-photolyase): (embryonic stage 8, RNA in situ); (embryonic stage 7, RNA in situ)
- Mef2: (embryonic stage 8, RNA in situ); (embryonic stage 7, RNA in situ)
- CSN6: (embryonic stage 8, RNA in situ); (embryonic stage 7, RNA in situ)
- Vps35: (embryonic stage 7, RNA in situ); (embryonic stage 8, RNA in situ)
- Polr1E: (embryonic stage 8, RNA in situ); (embryonic stage 7, RNA in situ)
- Smn: (embryonic stage 7, RNA in situ); (embryonic stage 8, RNA in situ)
- RhoGDI: (embryonic stage 7, RNA in situ); (embryonic stage 8, RNA in situ)
- RanGAP: (embryonic stage 7, RNA in situ); (embryonic stage 8, RNA in situ)
- CG3719: (embryonic stage 8, RNA in situ); (embryonic stage 7, RNA in situ)
- CG1637 (uncharacterized protein): (embryonic stage 8, RNA in situ); (embryonic stage 7, RNA in situ)
- CG16753: (embryonic stage 7, RNA in situ); (embryonic stage 8, RNA in situ)
- Gem2: (embryonic stage 7, RNA in situ); (embryonic stage 8, RNA in situ)
- schlank: (embryonic stage 8, RNA in situ); (embryonic stage 7, RNA in situ)
- Lint-O: (embryonic stage 8, RNA in situ); (embryonic stage 7, RNA in situ)
- bowl: (embryonic stage 5, RNA in situ); (embryonic stage 7, RNA in situ); 3 more
- lncRNA:roX1: (embryonic stage 4, RNA in situ); (embryonic stage 6, RNA in situ); 1 more
- Desat1: (embryonic stage 7, RNA in situ); (embryonic stage 8, RNA in situ)
- Pcl: (embryonic stage 4, RNA in situ); (embryonic stage 6, RNA in situ); 3 more
- e(y)3: (embryonic stage 7, RNA in situ); (embryonic stage 8, RNA in situ)
- bora: (embryonic stage 8, RNA in situ); (embryonic stage 7, RNA in situ)
- CG7970: (embryonic stage 7, RNA in situ); (embryonic stage 8, RNA in situ)
- Set8: (embryonic stage 7, RNA in situ); (embryonic stage 8, RNA in situ)
- CG13101: (embryonic stage 6, RNA in situ) PMID:28860209; (embryonic stage 6, transcript expression) PMID:28860209
- Noc2: (embryonic stage 8, RNA in situ); (embryonic stage 7, RNA in situ)
- wcd: (embryonic stage 7, RNA in situ); (embryonic stage 8, RNA in situ)
- Pfrx: (embryonic stage 7, RNA in situ); (embryonic stage 8, RNA in situ)
- Dlip3: (embryonic stage 7, RNA in situ); (embryonic stage 8, RNA in situ)
- Ctps: (embryonic stage 8, RNA in situ); (embryonic stage 7, RNA in situ)
- Uev1A: (embryonic stage 7, RNA in situ); (embryonic stage 8, RNA in situ)
- ClpP: (embryonic stage 8, RNA in situ); (embryonic stage 7, RNA in situ)
- pug: (embryonic stage 7, RNA in situ); (embryonic stage 8, RNA in situ)
- TER94: (embryonic stage 7, RNA in situ); (embryonic stage 8, RNA in situ)
- CG42232: (embryonic stage 7, RNA in situ); (embryonic stage 8, RNA in situ)
- Pka-C3: (embryonic stage 6, RNA in situ); (embryonic stage 7, RNA in situ); 3 more
- Ip259: (embryonic stage 7, RNA in situ); (embryonic stage 8, RNA in situ)
- La (La autoantigen-like): (embryonic stage 7, RNA in situ); (embryonic stage 8, RNA in situ)
- Slimp: (embryonic stage 5, RNA in situ); (embryonic stage 4, RNA in situ); 1 more
- for: (embryonic stage 6, RNA in situ); (embryonic stage 7, RNA in situ); 3 more
- Egm: (embryonic stage 7, RNA in situ); (embryonic stage 8, RNA in situ)
- Gart: (embryonic stage 7, RNA in situ); (embryonic stage 8, RNA in situ)
- DNaseII: (embryonic stage 6, RNA in situ); (embryonic stage 8, RNA in situ); 3 more
- pont: (embryonic stage 8, RNA in situ); (embryonic stage 7, RNA in situ)
- nop5: (embryonic stage 7, RNA in situ); (embryonic stage 8, RNA in situ)
- Acf: (embryonic stage 8, RNA in situ); (embryonic stage 7, RNA in situ)
- TBC1d7: (embryonic stage 8, RNA in situ); (embryonic stage 7, RNA in situ)
- NimC4: (embryonic stage 7, RNA in situ); (embryonic stage 6, RNA in situ); 3 more
- MESR3: (embryonic stage 8, RNA in situ); (embryonic stage 7, RNA in situ); 3 more
- mRpS7: (embryonic stage 7, RNA in situ); (embryonic stage 8, RNA in situ)
- Raf: (embryonic stage 8, RNA in situ); (embryonic stage 7, RNA in situ)
- orion: (embryonic stage 7, RNA in situ); (embryonic stage 8, RNA in situ)
- Afg3l2: (embryonic stage 7, RNA in situ); (embryonic stage 8, RNA in situ)
- Nup93-2: (embryonic stage 8, RNA in situ); (embryonic stage 7, RNA in situ)
- Not1: (embryonic stage 8, RNA in situ); (embryonic stage 7, RNA in situ)
- hkb: (embryonic stage 8, RNA in situ); (embryonic stage 6, RNA in situ); 3 more
- M1BP: (embryonic stage 8, RNA in situ); (embryonic stage 7, RNA in situ)
- nSMase: (embryonic stage 8, RNA in situ); (embryonic stage 7, RNA in situ)
- Hsp83 (Heat shock protein 83): (embryonic stage 8, RNA in situ); (embryonic stage 6, RNA in situ); 3 more
- CG10903 (uncharacterized protein): (embryonic stage 8, RNA in situ); (embryonic stage 7, RNA in situ)
- Aldh: (embryonic stage 6, RNA in situ); (embryonic stage 5, RNA in situ); 3 more
- PolQ: (embryonic stage 7, RNA in situ); (embryonic stage 8, RNA in situ)
- fkh (fork head): (embryonic stage 7, RNA in situ); (embryonic stage 6, RNA in situ); 3 more
- CG15731 (uncharacterized protein): (embryonic stage 7, RNA in situ); (embryonic stage 8, RNA in situ)

Structure: anterior endoderm anlage
Region of cells of the early embryo that will invaginate from the anterior ventral embryo during gastrulation to form the anterior part of the endoderm (Campos-Ortega and Hartenstein, 1997). It is a precursor to the anterior midgut (Campos-Ortega and Hartenstein, 1997).
Identifier: FBbt:00000210
Synonyms: anterior midgut anlage
Parent terms: is a endoderm anlage
